Organism: Macaca mulatta
Source: Gene Ontology annotations
Aspect: cellular component
Evidence codes: IBA biological aspect of ancestor; IEA electronic annotation; ISS sequence or structural similarity

Genes annotated directly (16):
- COX5A (cytochrome c oxidase subunit 5A): located in, IEA; ISS | is active in, IEA
- SLC25A12 (solute carrier family 25 member 12): located in, IEA | is active in, IBA; IEA
- SIRT5 (sirtuin 5): part of, IEA
- NDUFS6 (NADH:ubiquinone oxidoreductase subunit S6): is active in, IEA; IBA | located in, IEA
- SLC25A19 (solute carrier family 25 member 19): is active in, IBA; IEA
- OXA1L: is active in, IBA; IEA | located in, IEA
- COX6B1 (cytochrome c oxidase subunit 6B1): is active in, IEA; IBA
- NDUFS1 (NADH:ubiquinone oxidoreductase core subunit S1): located in, IEA | is active in, IEA; IBA
- SIRT4 (sirtuin 4): part of, IEA
- COQ5 (coenzyme Q5, methyltransferase): located in, IEA | colocalizes with, IEA
- COX6C (cytochrome c oxidase subunit 6C): is active in, IBA; IEA | located in, IEA
- SLC25A11 (solute carrier family 25 member 11): is active in, IBA; IEA
- ND4L (NADH dehydrogenase subunit 4L): located in, IEA; ISS | is active in, IEA
- UCP1 (uncoupling protein 1): is active in, IBA; IEA | located in, IEA
- SLC25A13 (solute carrier family 25 member 13): located in, IEA | is active in, IEA; IBA
- MIMS2: is active in, IBA; IEA

Genes annotated directly: located in, IEA | is active in, IEA (33):
AFG3L2 ATPAF2 COX2 COX3 COX6A2 COX7C CYC1 MICU1 MPC2 ND2 ND4 ND5 NDUFA12 NDUFA2 NDUFA5 NDUFA6 NDUFA8 NDUFB10 NDUFB2 NDUFB3 NDUFB4 NDUFB5 NDUFB9 NDUFS8 NDUFV1
SLC25A39 SLC25A42 SLC25A45 SLC25A51 SPG7 TMEM126A UQCRC1 UQCRQ

Genes annotated directly: located in, IEA (266):
SYNJ2BP, NDUFB6, SCO1, CLU, SLC25A23, TMEM242, A0A5F8A9R9, SLC25A35, COX1, CYP2U1, FPGS, COX8A, NDUFB8, H9H4D5, ACAD9, TYMS, ATP5ME, TIMM8B, MRPS6, SLC41A3, LRRK2, TAFAZZIN, LOC707476, SLC25A48, MRPL1,
NDUFA3, SLC25A36, UQCRB, PGS1, CKMT2, TIMM17A, MPV17L2, AMBP, TOMM40, HADHB, LOC716161, NNT, DUSP21, COQ6, HADHA, A0A1D5RG69, NDUFAF6, PRPF31, ACADVL, UQCRC2, NDUFB7, MRPS25, MYOC, ATP5MC3, NDUFB1,
SLC25A34, A0A5F7ZJ50, ND6, SLC25A41, PINK1, A0A5F7ZP35, MRPL12, NDUFA1, CRLS1, TAMM41, TIMM10B, TIMM29, ATP5MC1, MTG1, SHMT2, COX20, ZNF514, COQ10A, F7HF43, ATP5F1D, DNAJC15, CHCHD6, RPS3, NDUFS3, COX7A2L,
MRPL18, TMEM70, COX5B, CABS1, DNAJC30, CHCHD3, SLC25A16, MRPS11, TIMM9, UNKL, SLC30A2, ARAP1, TIMM10, NDUFS5, MRPS18C, MCUB, COX7B2, PDE2A, THEM4, LETM1, IFI6, NDUFA13, CCDC51, ALAS2, DHFR2,
NDUFA11, MCU, LETMD1, LGALS3, COQ4, SLC25A52, LOC706691, MRPS5, SLC8B1, DONSON, COX7B, COQ10B, COX7A1, TIMM22, KCNK16, COQ3, MCM8, TIMM44, NDUFB11, HCCS, MRPS9, LOC696956, TMEM177, TIMM21, MTG2,
MRPS7, RSAD2, IMMT, SRC, SLC25A25, TMEM65, A0A5F8AJS7, LOC707493, ATP5MC2, BOK, MRPL10, AGK, GUF1, NDUFV2, SLC25A33, NME6, SDHC, ABCB8, TIMM17B, F7HB91, F7GMK9, VWA1, SLC25A15, SLC25A29, ATP6,
MRPL3, LOC114670386, PISD, LOC706710, MPV17, HP, TMEM160, DNAJC19, ATP5F1A, MRPS18A, NDUFC2, SLC11A1, ATP5F1B, CRAT, CYP2E1, LETM2, AIFM3, MRPS2, G7NMJ0, TWNK, SLC25A32, A0A5F7ZMJ4, FOXRED1, TMEM186, PHB2,
MRPL38, MICU2, UQCC3, MRPL16, CIBAR1, ATP5MF, A0A5F8A9X5, NDUFC1, TIMM13, IMMP2L, PMPCA, A0A1D5RE69, NDUFS4, SLC25A5, AQP8, CPT2, OPA1, FECH, A0A5F8AKN5, SURF1, ND1, MRPL2, A0A1D5R394, COX7A2, SLC25A53,
NEU4, SLC25A37, MICU3, A0A5F8AHJ1, LOC702125, A0A5F7ZNA4, MRPL11, SLC25A40, SPHK2, MRPS16, A0A5F8AG34, SLC25A38, SLC25A28, WARS1, DMAC2L, UQCC6, PTCD3, GATM, AIFM1, A0A5F7ZY77, LOC700087, TIMM23, LOC114674453, A0A5F7ZTZ8, UQCRH,
HSD3B1, MRPS17, LOC114669858, UQCR11, MRPL27, SLC25A14, SCRN2, CORO7, DELE1, SMDT1, COX8C, SLC25A24, PHB1, APOOL, MRPL43, SDHA, NDUFA7, APOO, MRPS27, UQCC1, NDUFV3, YJEFN3, PRODH, SLC25A21, ALAS1,
IMMP1L, MRPL53, SDHD, TIMM8A, DUSP18, STOML2, ATP5PF, TIMM50, PDE2A3, MRPL48, SDHB, LOC695041, LOC705178, ERAL1, KCNK9, FLVCR1

Genes annotated directly: is active in, IBA | located in, IEA (36):
- A0A1D5QMD2
- A0A5F7ZJD3
- A0A5F8A1K3
- ATP5PB (ATP synthase peripheral stalk-membrane subunit b)
- BCS1L (BCS1 homolog, ubiquinol-cytochrome c reductase complex chaperone)
- CHDH (choline dehydrogenase)
- COA1 (cytochrome c oxidase assembly factor 1)
- COA3 (cytochrome c oxidase assembly factor 3)
- COQ2 (coenzyme Q2, polyprenyltransferase)
- COQ7 (coenzyme Q7, hydroxylase)
- COX11 (cytochrome c oxidase copper chaperone COX11)
- COX16 (cytochrome c oxidase assembly factor COX16)
- COX4I1 (cytochrome c oxidase subunit 4I1)
- EFHD1 (EF-hand domain family member D1)
- F7ALL9
- F7EJW4
- GHITM (growth hormone inducible transmembrane protein)
- LOC114669847
- LOC693506 (NADH dehydrogenase [ubiquinone] iron-sulfur protein 5)
- LOC695277 (cytochrome c oxidase assembly factor 3 homolog, mitochondrial)
- LOC699117 (ATP synthase subunit d, mitochondrial-like)
- LOC707227
- MCUR1 (mitochondrial calcium uniporter regulator 1)
- MPC1L (mitochondrial pyruvate carrier 1 like)
- MRS2 (magnesium transporter MRS2)
- NDUFAF3 (NADH:ubiquinone oxidoreductase complex assembly factor 3)
- NOA1 (nitric oxide associated 1)
- OCIAD2 (OCIA domain containing 2)
- OMA1 (OMA1 zinc metallopeptidase)
- RCC1L (RCC1 like)
- SFXN5 (sideroflexin 5)
- SLC25A31 (solute carrier family 25 member 31)
- TTC19 (tetratricopeptide repeat domain 19)
- UCP2 (uncoupling protein 2)
- UCP3 (uncoupling protein 3)
- YME1L1 (YME1 like 1 ATPase)

Genes annotated directly: located in, IEA | is active in, IBA (28):
- ABCB10 (ATP binding cassette subfamily B member 10)
- ABCB7 (ATP binding cassette subfamily B member 7)
- ATP5F1C (ATP synthase F1 subunit gamma)
- ATP5F1E (ATP synthase F1 subunit epsilon)
- ATP5PD (ATP synthase peripheral stalk subunit d)
- BDH1 (3-hydroxybutyrate dehydrogenase 1)
- COX4I2 (cytochrome c oxidase subunit 4I2)
- CYP11A1 (cytochrome P450 family 11 subfamily A member 1)
- DHODH (dihydroorotate dehydrogenase (quinone))
- ETFDH (electron transfer flavoprotein dehydrogenase)
- EXOG (exo/endonuclease G)
- LOC719811 (ADP/ATP translocase 3)
- MPC1 (mitochondrial pyruvate carrier 1)
- NDUFS2 (NADH:ubiquinone oxidoreductase core subunit S2)
- PARL (presenilin associated rhomboid like)
- PPOX (protoporphyrinogen oxidase)
- SFXN1 (sideroflexin 1)
- SLC25A10 (solute carrier family 25 member 10)
- SLC25A18 (solute carrier family 25 member 18)
- SLC25A22 (solute carrier family 25 member 22)
- SLC25A26 (solute carrier family 25 member 26)
- SLC25A27 (solute carrier family 25 member 27)
- SLC25A3 (solute carrier family 25 member 3)
- SLC25A30 (solute carrier family 25 member 30)
- SLC25A4 (solute carrier family 25 member 4)
- SLC25A43 (solute carrier family 25 member 43)
- TMEM11 (transmembrane protein 11)
- TRAP1 (TNF receptor associated protein 1)

Genes annotated directly: is active in, IBA (18):
- CYP11B2 (cytochrome P450 family 11 subfamily B member 2)
- HSPD1 (heat shock protein family D (Hsp60) member 1)
- RDH13 (retinol dehydrogenase 13)
- SFXN3 (sideroflexin 3)
- CYP11B1 (cytochrome P450 family 11 subfamily B member 1)
- PET100 (PET100 cytochrome c oxidase chaperone)
- F7G087
- LOC721639 (NADH dehydrogenase [ubiquinone] iron-sulfur protein 2, mitochondrial pseudogene)
- MIMS1
- A0A5F8AN44
- SFXN4 (sideroflexin 4)
- A0A5F7ZCK0
- LOC693438 (heat shock 60kDa protein 1 (chaperonin)-like)
- ADCK1 (aarF domain containing kinase 1)
- COQ9 (coenzyme Q9)
- COX15 (cytochrome c oxidase assembly homolog COX15)
- COX18 (cytochrome c oxidase assembly factor COX18)
- C4orf52

Genes annotated directly: is active in, IEA | located in, IEA (4):
NDUFA10 GPD2 NDUFS7 ND3

Genes annotated directly: is active in, IEA (8):
- BGLAP (bone gamma-carboxyglutamate protein)
- L2HGDH (L-2-hydroxyglutarate dehydrogenase)
- PL-5283
- PTPMT1 (protein tyrosine phosphatase mitochondrial 1)
- SLC22A14 (solute carrier family 22 member 14)
- SLC6A6 (solute carrier family 6 member 6)
- TMEM223 (transmembrane protein 223)
- UQCC5 (ubiquinol-cytochrome c reductase complex assembly factor 5)

Genes annotated directly: located in, IEA; ISS (5):
- CYTB (cytochrome b)
- MT-CO2
- LOC678688 (cytochrome P450 family 2 subfamily E member 1)
- CYP1A1 (cytochrome P450 family 1 subfamily A member 1)
- COXFA4 (cytochrome c oxidase associated subunit FA4)

Further genes annotated to more specific terms (15):
- ATPSCKMT (ATP synthase c subunit lysine N-methyltransferase)
- CHCHD10 (coiled-coil-helix-coiled-coil-helix domain containing 10)
- COQ8A (coenzyme Q8A)
- COX6B2 (cytochrome c oxidase subunit 6B2)
- DNAJC11 (DnaJ heat shock protein family (Hsp40) member C11)
- ECSIT (ECSIT signaling integrator)
- GRPEL1 (GrpE like 1, mitochondrial)
- GRPEL2 (GrpE like 2, mitochondrial)
- GTPBP8 (GTP binding protein 8)
- NDUFAF1 (NADH:ubiquinone oxidoreductase complex assembly factor 1)
- NDUFAF5 (NADH:ubiquinone oxidoreductase complex assembly factor 5)
- PDSS1 (decaprenyl diphosphate synthase subunit 1)
- PDSS2 (decaprenyl diphosphate synthase subunit 2)
- ROMO1 (reactive oxygen species modulator 1)
- TMEM126B (transmembrane protein 126B)

GO term: mitochondrial inner membrane
The inner, i.e. lumen-facing, lipid bilayer of the mitochondrial envelope. It is highly folded to form cristae.
Identifier: GO:0005743
Synonyms: inner mitochondrial membrane; inner mitochondrion membrane; mitochondrion inner membrane
Parent terms: is a organelle inner membrane; is a mitochondrial membrane
Child terms with annotated genes: mitochondrial crista (6); extrinsic component of mitochondrial inner membrane (9); mitochondrial crista junction (2); inner mitochondrial membrane protein complex (49); matrix side of mitochondrial inner membrane (3)
